Organism: Homo sapiens
Source: Human Phenotype Ontology gene annotations

Genes with this phenotype in their diseases (1):
- REC114 (REC114 meiotic recombination protein): oocyte maturation defect 10 (OMIM:619176, 2/2)

Phenotype: Formation of multiple pronuclei during fertilization
Pronuclei formation is a critical process during fertilization. Normally, there are two pronuclei (2PN), including the paternal pronucleus and the maternal pronucleus, in the zygote after fertilization. It is generally accepted that multiple pronuclei (MPN) formation is due to the abnormal extrusion of the second polar body or to abnormal fertilization with multiple sperm. The MPN therefore can cause infertility and recurrent failure of IVF/ICSI.
Identifier: HP:4000008
Parent terms: is a Abnormal preimplantation embryonic development
